Organism: Mus musculus
Source: MSigDB 2026.2.Mm, Mammalian Phenotype Ontology

Members (23):
Ano5, Apobec2, Capn3, Chchd10, Fkrp, Flnc, Gars1, H6pd, Igfbp3, Lmna, Lncpint, Mapt, Mmp9, Mtm1, Rnd3, Rps6kb1, Selenon, Sgcb, Sgcg, Tars3, Tmem182, Ttn, Zfp106

Gene list: MP_ABNORMAL_TIBIALIS_ANTERIOR_MORPHOLOGY
any structural anomaly of the muscle of the shin that is responsible for dorsiflexion and inversion of the foot
Exact source: MP:0003083
